Organism: Homo sapiens
Source: KEA3, Cheng.PPI library
Content: binding partners compiled by Cheng and colleagues

Interacting proteins (9):
HOXA13, MAP3K1, MAP3K3, NFKB2, PCK1, SUMO2, TNFRSF1B, TRAF2, YWHAQ

Kinase: MYLK2 (myosin light chain kinase 2)
